# Wnt signaling pathway, planar cell polarity pathway (GO:0060071)

Organism: Rattus norvegicus
Source: miEAA, GO Annotations indirect mature

microRNAs (1):
- rno-miR-124-3p
